Gene set: MMP26
Species: Homo sapiens
Database: Harmonizome dataset Pathway Commons Protein-Protein Interactions
Description: matrix metallopeptidase 26. Proteins of the matrix metalloproteinase (MMP) family are involved in the breakdown of extracellular matrix in normal physiological processes, such as embryonic development, reproduction, and tissue remodeling, as well as in disease processes, such as arthritis and metastasis. Most MMP's are secreted as inactive proproteins which are activated when cleaved by extracellular proteinases. The encoded protein degrades type IV collagen, fibronectin, fibrinogen, casein, vitronectin, alpha 1-antitrypsin, alpha 2-macroglobulin, and insulin-like growth factor-binding protein 1, and activates MMP9 by cleavage. The protein differs from most MMP family members in that it lacks a conserved C-terminal protein domain. [provided by RefSeq, Jul 2008] (NCBI Entrez Gene Database, 56547)
Link: http://www.ncbi.nlm.nih.gov/gene/56547
Set type: interacting protein
Association: protein-protein associations from low-throughput or high-throughput protein-protein interaction data
Measurement: association by data aggregation

Genes (3):
IGFBP1, MMP9, SERPINA1
